# BRE binding

Organism: Homo sapiens
Source: Gene Ontology annotations
Aspect: molecular function
Evidence codes: IDA direct assay; ISS sequence or structural similarity

Binding to a BRE RNA element (Bruno response element).

Genes annotated directly (2):
- CELF4 (CUGBP Elav-like family member 4): enables, ISS
- CELF1 (CUGBP Elav-like family member 1): enables, IDA PMID:10893231

Identifier: GO:0042835
Parent terms: is a RNA binding
